resistance to chemicals: decreased (simvastatin)
Saccharomyces cerevisiae S288C, Saccharomyces Genome Database phenotype annotations

Parent terms: is a resistance to chemicals: decreased

Genes whose perturbation gives this phenotype (35):
- BIM1 (microtubule-binding protein BIM1): reduction of function, systematic mutation set PMID:34663920
- CHD1 (chromatin-remodeling ATPase CHD1): reduction of function, systematic mutation set PMID:34663920
- CHL1 (DNA helicase): reduction of function, systematic mutation set PMID:34663920
- DBF2 (serine/threonine-protein kinase DBF2): reduction of function, systematic mutation set PMID:34663920
- ECM22 (Ecm22p): reduction of function, systematic mutation set PMID:34663920
- ELO2 (fatty acid elongase ELO2): reduction of function, systematic mutation set PMID:34663920
- HOG1 (mitogen-activated protein kinase HOG1): reduction of function, systematic mutation set PMID:34663920
- HSP82 (Hsp90 family chaperone HSP82): reduction of function, systematic mutation set PMID:34663920
- KIN1 (serine/threonine protein kinase KIN1): reduction of function, systematic mutation set PMID:34663920
- LHP1 (tRNA maturation protein LHP1): reduction of function, systematic mutation set PMID:34663920
- MCK1 (serine/threonine/tyrosine protein kinase MCK1): reduction of function, systematic mutation set PMID:34663920
- MKK1 (mitogen-activated protein kinase kinase MKK1): reduction of function, systematic mutation set PMID:34663920
- MRC1 (chromatin-modulating protein MRC1): reduction of function, systematic mutation set PMID:34663920
- MSN4 (stress-responsive transcriptional activator MSN4): reduction of function, systematic mutation set PMID:34663920
- NEW1 (New1p): reduction of function, systematic mutation set PMID:34663920
- NSG1 (Nsg1p): reduction of function, systematic mutation set PMID:34663920
- PHO23 (Pho23p): reduction of function, systematic mutation set PMID:34663920
- PIL1 (lipid-binding protein PIL1): reduction of function, systematic mutation set PMID:34663920
- RAD55 (putative DNA-dependent ATPase RAD55): reduction of function, systematic mutation set PMID:34663920
- RIM15 (protein kinase RIM15): reduction of function, systematic mutation set PMID:34663920
- RPA43 (DNA-directed RNA polymerase I subunit RPA43): reduction of function, systematic mutation set PMID:34663920
- RPB2 (DNA-directed RNA polymerase II core subunit RPB2): reduction of function, systematic mutation set PMID:34663920
- RPC53 (DNA-directed RNA polymerase III subunit C53): reduction of function, systematic mutation set PMID:34663920
- RPD3 (histone deacetylase RPD3): reduction of function, systematic mutation set PMID:34663920
- RPL19B (60S ribosomal protein eL19 RPL19B): reduction of function, systematic mutation set PMID:34663920
- RRT14 (Rrt14p): reduction of function, systematic mutation set PMID:34663920
- SAT4 (serine/threonine protein kinase SAT4): reduction of function, systematic mutation set PMID:34663920
- SKY1 (serine/threonine protein kinase SKY1): reduction of function, systematic mutation set PMID:34663920
- SLT2 (mitogen-activated serine/threonine-protein kinase SLT2): reduction of function, systematic mutation set PMID:34663920
- SWI3 (Swi3p): reduction of function, systematic mutation set PMID:34663920
- SWI4 (SBF complex DNA-binding subunit SWI4): reduction of function, systematic mutation set PMID:34663920
- TPK1 (cAMP-dependent protein kinase catalytic subunit TPK1): reduction of function, systematic mutation set PMID:34663920
- UPC2 (Upc2p): reduction of function, systematic mutation set PMID:34663920
- VPS74 (Vps74p): reduction of function, systematic mutation set PMID:34663920
- YPK1 (serine/threonine protein kinase YPK1): reduction of function, systematic mutation set PMID:34663920
